# Mammary Gland Tumor

Organism: Homo sapiens
Source: Harmonizome dataset DisGeNET Gene-Disease Associations
Set type: disease
Association: gene-disease associations curated from genetic association studies
Measurement: genetic association by data aggregation from genome-wide association and other genetic association studies

Genes (21):
BAX, BCL2, BRCA1, CASP9, CAT, CCDC85C, ERBB2, FOXO3, GJA1, GLI1, IGF1, IGF1R, MMP9, MTCH2, MUC1, PCNA, PTK6, RGN, SLC7A5, SOD1, WNT1

Link: https://www.disgenet.org/browser/0/1/0/C4087397
